Organism: Mus musculus
Source: MSigDB 2026.2.Mm, Mammalian Phenotype Ontology

Members (15):
- Agrp (agouti related neuropeptide)
- Fgf21 (fibroblast growth factor 21)
- Hmgcs2 (3-hydroxy-3-methylglutaryl-Coenzyme A synthase 2)
- Sox17 (SRY (sex determining region Y)-box 17)
- Pptc7 (PTC7 protein phosphatase homolog)
- Mgll (monoglyceride lipase)
- Slc2a4 (solute carrier family 2 (facilitated glucose transporter), member 4)
- Acot13 (acyl-CoA thioesterase 13)
- Cidec (cell death-inducing DFFA-like effector c)
- Slc27a5 (solute carrier family 27 (fatty acid transporter), member 5)
- Bcat2 (branched chain aminotransferase 2, mitochondrial)
- Hadh (hydroxyacyl-Coenzyme A dehydrogenase)
- Hadha (hydroxyacyl-CoA dehydrogenase trifunctional multienzyme complex subunit alpha)
- Pck1 (phosphoenolpyruvate carboxykinase 1, cytosolic)
- Or10p1 (olfactory receptor family 10 subfamily P member 1)

Gene list: MP_DECREASED_CIRCULATING_KETONE_BODY_LEVEL
less than the normal amount of acetoacetate, 3-hydroxybutyrate (beta-hydroxybutyrate) and/or acetone in the blood, which are produced by fatty acid and carbohydrate metabolism and seen in conditions such as starvation and diabetes mellitus
Exact source: MP:0003458
